Organism: Homo sapiens
Source: Human Reference Atlas ASCT+B tables
Organ: placenta
References: https://doi.org/10.1016/0014-4800(90)90037-e; https://doi.org/10.1007/s00441-003-0745-x; https://doi.org/10.1038/ng.2007.6

Gene markers (2):
DES, ACTA2

Cell type: vascular smooth muscle cell, placenta
Located in: umbilical vein; umbilical arteries; chorionic plate vessel; stem villous vessel; placental blood vessel
